Tragelaphus angasii: curated Gene Ontology annotations
Source: UniProt-GOA
Evidence codes: ISS sequence or structural similarity

mitochondrial inner membrane (cellular component, GO:0005743)
- MT-CYB (Cytochrome b): located in, ISS
